L-ascorbic acid transmembrane transporter activity
Canis lupus familiaris, Gene Ontology annotations

Enables the transfer of L-ascorbate from one side of a membrane to the other. L-ascorbate, (2R)-2-[(1S)-1,2-dihydroxyethyl]-4-hydroxy-5-oxo-2,5-dihydrofuran-3-olate, is vitamin C and has co-factor and anti-oxidant activities in many species.

Identifier: GO:0015229
Synonyms: L-ascorbate transporter activity; vitamin C transporter activity
Parent terms: is a monosaccharide transmembrane transporter activity; is a carboxylic acid transmembrane transporter activity; is a vitamin transmembrane transporter activity
Aspect: molecular function
Evidence codes: IBA biological aspect of ancestor

Genes annotated directly (1):
- SLC23A1 (solute carrier family 23 member 1): enables, IBA
